Organism: Homo sapiens
Source: miEAA, GO Annotations indirect mature

microRNAs (10):
hsa-miR-193a-3p, hsa-miR-193b-3p, hsa-miR-301a-3p, hsa-miR-30a-3p, hsa-miR-30b-5p, hsa-miR-30c-5p, hsa-miR-375-3p, hsa-miR-378a-5p, hsa-miR-484, hsa-miR-93-3p

microRNA set: adrenergic receptor binding (GO:0031690)
